Organism: Drosophila melanogaster
Source: FlyEnrichr library GO Biological Process 2018
Set type: genes annotated to a Gene Ontology biological process

Genes (51):
AIF cact CalpA CG12744 Charon Coq2 coro Dif Drs Drsl1 Drsl2 Drsl3 Drsl4 Drsl5 Drsl6 Ge-1 grass Hsf Hsp27 inv JhI-21 jumu Lmpt loco Mcr
Mtk Myd88 nec p38a p38b Pcl pic pll PPO1 PPO2 psh Rab6 shg SPE spen sphe sphinx1 sphinx2 spirit Spn27A Spn42Dd spz Tl Tmep Trx2
tub

Gene set: defense response to fungus (GO:0050832)
